Gene list: GOBP_REGULATION_OF_TESTOSTERONE_BIOSYNTHETIC_PROCESS
Species: Mus musculus
Database: MSigDB 2026.2.Mm, GO biological process
Description: regulation of testosterone biosynthetic process
Exact source: GO:2000224

Members (10):
Fancd2os, Creb1, Dkkl1, Prkg1, Ggcx, Cmtm2a, Bglap2, Gprc6a, Wnt4, Bglap
